GO term: protein kinase activator activity
Species: Candidozyma auris
Database: Gene Ontology annotations
Description: Binds to and increases the activity of a protein kinase, an enzyme which phosphorylates a protein.
Identifier: GO:0030295
Parent terms: is a kinase activator activity; is a protein kinase regulator activity
Child terms with annotated genes: protein serine/threonine kinase activator activity (7)
Aspect: molecular function
Evidence codes: IEA electronic annotation

Genes annotated directly (3):
- B9J08_001562: enables, IEA
- B9J08_001636: enables, IEA
- B9J08_003589: enables, IEA

Further genes annotated to more specific terms (7):
- B9J08_000269
- B9J08_001094
- B9J08_002048
- B9J08_002088
- B9J08_003115
- B9J08_003856
- B9J08_005250
